# ATP metabolic process

Organism: Homo sapiens
Source: miEAA, miRPathDB GO Biological process mature

microRNAs (26):
hsa-miR-100-5p, hsa-let-7c-5p, hsa-miR-518c-3p, hsa-miR-26a-5p, hsa-miR-22-3p, hsa-miR-1296-5p, hsa-miR-34a-3p, hsa-miR-877-3p, hsa-miR-423-3p, hsa-let-7a-5p, hsa-miR-149-5p, hsa-miR-3146, hsa-miR-425-3p, hsa-miR-125b-5p, hsa-miR-615-3p, hsa-miR-324-5p, hsa-miR-199a-3p, hsa-miR-23a-3p, hsa-miR-296-3p, hsa-miR-200a-3p, hsa-miR-652-3p, hsa-let-7b-5p, hsa-miR-92a-3p, hsa-miR-186-5p, hsa-miR-125a-5p,
hsa-miR-141-3p
